response to glucocorticoid
Homo sapiens, Gene Ontology annotations

Any process that results in a change in state or activity of a cell or an organism (in terms of movement, secretion, enzyme production, gene expression, etc.) as a result of a glucocorticoid stimulus. Glucocorticoids are hormonal C21 corticosteroids synthesized from cholesterol with the ability to bind with the cortisol receptor and trigger similar effects. Glucocorticoids act primarily on carbohydrate and protein metabolism, and have anti-inflammatory effects.

Identifier: GO:0051384
Synonyms: response to glucocorticoid stimulus
Parent terms: is a response to corticosteroid
Child terms with annotated genes: response to corticosterone (13); response to cortisone (1); response to cortisol (7); cellular response to glucocorticoid stimulus (51); response to dexamethasone (31)
Aspect: biological process
Evidence codes: IDA direct assay; IEA electronic annotation; IEP expression pattern; ISS sequence or structural similarity

Genes annotated directly (9):
- ADAM9 (ADAM metallopeptidase domain 9): involved in, ISS PMID:8647900
- CALCR (calcitonin receptor): involved in, IDA PMID:11250927
- GHRHR (growth hormone releasing hormone receptor): involved in, IDA PMID:9482665
- GOT1 (glutamic-oxaloacetic transaminase 1): involved in, IEP PMID:8396422
- IL10 (interleukin 10): involved in, IDA PMID:10443688; IEA
- IL1RN (interleukin 1 receptor antagonist): involved in, IDA PMID:10443688
- IL6 (interleukin 6): involved in, IDA PMID:10443688
- PDCD7 (programmed cell death 7): involved in, ISS PMID:10037816
- TNF (tumor necrosis factor): involved in, IDA PMID:10443688

Genes annotated directly: involved in, IEA (38):
OXT CCND1 DUSP1 BMP6 IGFBP2 MDK BGLAP NR3C1 WNT7B ALPL SCGB1A1 IL22 ASS1 UCN CARTPT LCAT GHR HSD11B2 S100B MSTN UCP3 ABCA3 PDX1 AGL PTPRU
BCHE TAT CPS1 KRAS PTGDS TRIM63 CASP3 CPN1 AREG ALAD MAP2K1 HMGCS2 CDO1

Further genes annotated to more specific terms (73):
AANAT ANXA1 AQP1 ATP5F1A AVPR1A AXIN2 BCL2L11 CAD CALM3 CASP9 CFLAR CLDN1 EDN1 EPO ERRFI1 FAM107A FECH FLT3 FOS FOSB FOXO3 GBA1 GHSR GLB1 GRM5
GSK3A GSK3B GSTP1 HNRNPU IGFBP7 ISL1 KLF9 MT-ND3 NEFL NEUROD1 PCK1 PCK2 PCNA PIK3CA POR PRKCA PRKN REST SERPINF1 SLIT2 SLIT3 SRD5A1 SSTR2 SSTR4 SSTR5
STC1 TBX2 TBX21 TDO2 TFAP4 TGFB1 UBE2L3 UCN3 UCP2 UGT1A1 UGT1A10 UGT1A3 UGT1A4 UGT1A5 UGT1A6 UGT1A7 UGT1A8 UGT1A9 USP8 ZFP36 ZFP36L1 ZFP36L2 ZNF764
